Organism: Homo sapiens
Source: ChEA3 tissue library, endocrine glands
Content: genes co-expressed with the factor in samples of this tissue

Co-expressed genes (300):
RPS26P34 HNRNPA1P56 AFG1L RP11-24M17.3 CPHL1P SULT1E1 OR7A17 EEF1GP4 ZG16 GSTA11P AC024937.4 AC005752.10 RP11-305L7.5 RPS26P4 AC105339.1 GIN1 RPL37P15 MTND2P5 CTD-2325A15.3 NXNL1 RPL22P19 MRPS21P1 RPL5P33 DYNC1I2P1 RAC1P4
HSP90B2P HNRNPA1P20 TRUB1 HNRNPA1L3 PGPEP1L ATG5 RP11-579O24.1 PSMA5 PHB1P21 TMEM210 RP11-539G18.1 HNRNPA1P32 RP11-599J14.2 CTAGE1 GAS2L1P2 HNRNPA1P72 RP11-33E24.3 TTC9B RP11-237P21.1 MTCO1P1 HNRNPA1P11 CCT6P4 RP5-1065J22.2 BTF3P10 RP11-165H4.2
RP11-112N19.1 PRDM13 MRPL42P4 HMGN1P10 RPL7AP23 MAP3K7CL RP11-24C14.1 FAM197Y6 RP11-562I5.2 TUBAP4 RPS15AP24 DUX4L29 UTS2 PABPC1P3 PSMD12P1 LSM3P4 CTD-2060C23.1 RP11-402G3.4 RP4-595K12.1 NANP RPL17P20 THUMPD3P1 RPS20P32 RP4-580O19.2 RP3-378P9.2
AC068657.2 OR5B1P C1QBPP1 RP11-185N2.1 RP11-51L5.3 CYCSP11 RPS16P8 TGIF1P1 CTC-329H14.1 YWHAEP1 AC006483.5 RP11-485M7.1 HMGN1P11 RPL23P4 CCDC54 TRIM51HP RP11-438N5.2 RP11-156F23.2 GLI2 SMIM22 ABT1P1 RP4-728D4.3 RP4-738P11.3 RBM17P4 OR7A5
RPL36P16 HNRNPA1P37 RP11-487I5.4 RP11-45P22.2 WBP11P1 CELA3A CTD-2312P21.1 RP11-397G5.2 AC096775.2 RP11-452K20.1 RP11-365O16.5 RPS15AP9 PPIAP16 GMPSP1 CTC-273B12.7 DUX4L28 RPL35P2 RP11-77O7.1 ZNF781 RP11-30K9.7 RP11-19G24.1 SETP7 ANXA2P2 RP11-317B17.3 RWDD4P2
RP11-719K4.3 CTAGE10P OVOS2P HNRNPA1P50 SLC52A3 HNRNPA1P36 TNR RP13-824C8.2 RP1-308E4.1 PSMB11 RPSAP43 RP1-303A1.1 RP4-673D20.6 FBLL1 HNRNPCP3 ZNF511-PRAP1 HNRNPH1P3 AC067945.3 PMCHL1 ARPC3P5 RP4-641G12.4 ERLEC1 RP11-452G18.2 YBX1P1 MTCO2P22
AC098828.3 AP000620.1 HNF1A MYT1 SLC9A7P1 GPR75-ASB3 DRC5 RP11-690G19.4 RCVRN AP000568.2 RP11-377D9.1 DCP1B RP11-678D18.1 RP11-90H3.2 FKBP1B RP11-62H7.3 TUBB4BP7 RPL21P132 RPS10P28 TUBB8P5 FAM106A RPL35AP33 RPL9P5 RPSAP1 GLYATL2
LDLRAD1 CFL1P5 RP11-83M16.3 PRCD DUX4L9 AFF2 CTD-3105H18.14 RP11-77K12.7 CDK15 RP1-140J1.4 MUC12 AGMAT EIF4A1P1 HAUS7 CTB-47B8.5 RP3-425P12.4 RPL7AP33 RP3-486D24.1 SPINK13 ABT1 C5orf22 NLRP9 TCEANC HSPD1P9 DUSP9
RP4-597J3.1 TSFM ZBED8L HNRNPCL1 AC073551.1 RP13-15M17.1 RPL7AP7 HSP90AA5P RP4-682E18.1 AC002543.2 TLCD5 HSD17B7P2 SERBP1P1 MARS2 ATP5PBP7 MUCL3 RP11-288G3.4 KLF2P2 RP5-875O13.7 PRMT6 RPL12P33 RPS26P2 PRKAG3 ANKRD22 PSTK
RPL21P107 NPM1P50 RP11-329J18.4 GNG10 CTD-3066C23.1 CFAP90 RP11-389O22.4 RMDN2 TARM1 FOXH1 RPL7P59 TPI1P4 GRIA1 RPS20P10 HNRNPA1P43 EEF1A1P26 TMEM200A HNRNPCP10 LGALS4 RGSL1 RPL21P120 GYG1P1 RP11-421N8.1 RP11-809N15.3 CTD-2666L21.3
PUDP ATP5PBP6 NECAB2 RP11-20O24.4 CTD-2651B20.2 CLDN22 RPS12P21 AC087163.2 SLC10A7 RP11-463O9.1 NUFIP1 RMI1 ZNF426 RP1-232L24.4 MYL3 GMNN RP11-372E1.1 PUM3 CTD-2583A14.11 AP1AR MOB4 PABIR1 EEF1GP5 GSTA4 RPL21P71
RPS26P35 RP11-366M4.1 CTAGE16P RP11-849F2.10 POT1 RPS7P6 CCDC82 AC010412.1 AC022405.1 RP13-512J5.1 RP11-301G21.1 RPS2P24 SNAI2 FUOM EIF2S2P5 RP11-481E4.1 RP11-179H18.5 RPL21P127 PSMA3 RP3-417G15.1 HSPA8P11 LCMT1 DYNLL1P3 CICP12 CCDC39

Transcription factor: ZNF449 (zinc finger protein 449)
